Set: blastoderm
Species: Danio rerio
Database: FishEnrichr library Anatomy GeneRIF Predicted zscore
Set type: genes predicted for the term from their co-expression with genes already linked to it

Genes (43):
akap12b, amotl2a, anln, cd2ap, cdh1, cemip2, cldne, ctcf, ddx39ab, dlx3b, dvl2, fbl, fgfr1a, fzd7b, gpc4, grhl3, her11, hmmr, irx7, ism1, jupa, klf17, lnx2b, metap2b, myh9a,
nanog, net1, plxnb2a.1, rac1a, rock2a, sae1, sall4, scrib, sec61a1a, smarca4a, snai1a, sox11b, tdgf1, tjp3, uhrf1, vangl2, wls, yap1
